# Arthrogryposis multiplex congenita

Organism: Homo sapiens
Source: Enrichr library Rare Diseases AutoRIF Gene Lists
Set type: genes associated with a disease
Resource: https://amp.pharm.mssm.edu/geneshot/

Genes (137):
- ACTA1 (actin alpha 1, skeletal muscle)
- ADAM22 (ADAM metallopeptidase domain 22)
- APP (amyloid beta precursor protein)
- ARC (activity regulated cytoskeleton associated protein)
- BAD (BCL2 associated agonist of cell death)
- BICD2 (BICD cargo adaptor 2)
- BIK (BCL2 interacting killer)
- C2 (complement C2)
- C3 (complement C3)
- C5 (complement C5)
- C6 (complement C6)
- C7 (complement C7)
- CA2 (carbonic anhydrase 2)
- CACNA1S (calcium voltage-gated channel subunit alpha1 S)
- CAPS (calcyphosine)
- CAST (calpastatin)
- CFL2 (cofilin 2)
- CHAT (choline O-acetyltransferase)
- CHRNA1 (cholinergic receptor nicotinic alpha 1 subunit)
- CHRNB1 (cholinergic receptor nicotinic beta 1 subunit)
- CHRND (cholinergic receptor nicotinic delta subunit)
- CHRNG (cholinergic receptor nicotinic gamma subunit)
- CIC (capicua transcriptional repressor)
- CNTN1 (contactin 1)
- CNTNAP1 (contactin associated protein 1)
- COIL (coilin)
- COL1A1 (collagen type I alpha 1 chain)
- COL1A2 (collagen type I alpha 2 chain)
- COL2A1 (collagen type II alpha 1 chain)
- CREBBP (CREB binding lysine acetyltransferase)
- CRTAP (cartilage associated protein)
- DOK7 (docking protein 7)
- DYNC1H1 (dynein cytoplasmic 1 heavy chain 1)
- ECEL1 (endothelin converting enzyme like 1)
- EDNRB (endothelin receptor type B)
- ERCC6 (ERCC excision repair 6, chromatin remodeling factor)
- ERG (ETS transcription factor ERG)
- FAS (Fas cell surface death receptor)
- FBN1 (fibrillin 1)
- FBN2 (fibrillin 2)
- FKBP10 (FKBP prolyl isomerase 10)
- FLNB (filamin B)
- GATA1 (GATA binding protein 1)
- GBE1 (1,4-alpha-glucan branching enzyme 1)
- GLDN (gliomedin)
- GLE1 (GLE1 RNA export mediator)
- HP (haptoglobin)
- HRAS (HRas proto-oncogene, GTPase)
- IGHMBP2 (immunoglobulin mu DNA binding protein 2)
- ITCH (itchy E3 ubiquitin protein ligase)
- KLHL40 (kelch like family member 40)
- KY (kyphoscoliosis peptidase)
- LGI4 (leucine rich repeat LGI family member 4)
- LITAF (lipopolysaccharide induced TNF factor)
- LMNA (lamin A/C)
- MAG (myelin associated glycoprotein)
- MAGEL2 (MAGE family member L2)
- MAL (mal, T cell differentiation protein (MAL blood group))
- MARS1 (methionyl-tRNA synthetase 1)
- MBP (myelin basic protein)
- MCC (MCC regulator of Wnt signaling pathway)
- MMD (monocyte to macrophage differentiation associated)
- MTM1 (myotubularin 1)
- MUSK (muscle associated receptor tyrosine kinase)
- MYBPC1 (myosin binding protein C1)
- MYBPC3 (myosin binding protein C3)
- MYH2 (myosin heavy chain 2)
- MYH3 (myosin heavy chain 3)
- MYH7 (myosin heavy chain 7)
- MYH8 (myosin heavy chain 8)
- MYH9 (myosin heavy chain 9)
- NAIP (NLR family apoptosis inhibitory protein)
- NALCN (sodium leak channel, non-selective)
- NAV1 (neuron navigator 1)
- NBEAL2 (neurobeachin like 2)
- NEB (nebulin)
- NFASC (neurofascin)
- NODAL (nodal growth differentiation factor)
- NUCLEOLIN (nucleolin multifunctional protein)
- PALM (paralemmin)
- PELO (pelota mRNA surveillance and ribosome rescue factor)
- PHGDH (phosphoglycerate dehydrogenase)
- PIEZO1 (piezo type mechanosensitive ion channel component 1 (Er blood group))
- PIEZO2 (piezo type mechanosensitive ion channel component 2)
- PIP (prolactin induced protein)
- PLOD2 (procollagen-lysine,2-oxoglutarate 5-dioxygenase 2)
- PMP22 (peripheral myelin protein 22)
- POLE (DNA polymerase epsilon, catalytic subunit)
- POR (cytochrome p450 oxidoreductase)
- PPIB (peptidylprolyl isomerase B)
- PTEN (phosphatase and tensin homolog)
- PTER (phosphotriesterase related)
- RAB11A (RAB11A, member RAS oncogene family)
- RAPSN (receptor associated protein of the synapse)
- RHO (rhodopsin)
- RUNX1 (RUNX family transcription factor 1)
- RYR1 (ryanodine receptor 1)
- RYR2 (ryanodine receptor 2)
- RYR3 (ryanodine receptor 3)
- SALL4 (spalt like transcription factor 4)
- SCN8A (sodium voltage-gated channel alpha subunit 8)
- SELENON (selenoprotein N)
- SEMA3A (semaphorin 3A)
- SERPINF1 (serpin family F member 1)
- SERPINH1 (serpin family H member 1)
- SLC35A3 (solute carrier family 35 member A3)
- SLC6A9 (solute carrier family 6 member 9)
- SMN1 (survival of motor neuron 1, telomeric)
- SMN2 (survival of motor neuron 2, centromeric)
- SOX10 (SRY-box transcription factor 10)
- STAR (steroidogenic acute regulatory protein)
- SYNE1 (spectrin repeat containing nuclear envelope protein 1)
- TAT (tyrosine aminotransferase)
- TGFB3 (transforming growth factor beta 3)
- TNNC2 (troponin C2, fast skeletal type)
- TNNI2 (troponin I2, fast skeletal type)
- TNNT1 (troponin T1, slow skeletal type)
- TNNT3 (troponin T3, fast skeletal type)
- TOR1A (torsin family 1 member A)
- TPM2 (tropomyosin 2)
- TPM3 (tropomyosin 3)
- TRIO (trio Rho guanine nucleotide exchange factor)
- TRPV4 (transient receptor potential cation channel subfamily V member 4)
- TTN (titin)
- TUBA8 (tubulin alpha 8)
- UBA1 (ubiquitin like modifier activating enzyme 1)
- UBC (ubiquitin C)
- USP18 (ubiquitin specific peptidase 18)
- VILL (villin like)
- VIP (vasoactive intestinal peptide)
- VIPAS39 (VPS33B interacting protein, apical-basolateral polarity regulator, spe-39 homolog)
- VPS33B (VPS33B late endosome and lysosome associated)
- VPS39 (VPS39 subunit of HOPS complex)
- WNK1 (WNK lysine deficient protein kinase 1)
- WNK4 (WNK lysine deficient protein kinase 4)
- ZC4H2 (zinc finger C4H2-type containing)
- ZMPSTE24 (zinc metallopeptidase STE24)
